Organism: Homo sapiens
Source: Harmonizome dataset NURSA Protein Complexes
Set type: protein complex
Association: protein-protein complex associations by identification of protein in complex recovered using IP-MS
Measurement: protein complex by immuno-precipitation followed by mass spectrometry

Genes (252):
PDS5A, NUP107, MRE11, POLR1G, RIF1, RBBP5, DNAJA1, MECP2, ACTB, TUBB3, SETDB1, KPNB1, XPO5, EXOSC10, ALYREF, ELF1, CLASP1, OXSR1, ORC6, NSUN5, RPL4, KIF23, DDB1, ZC3H11A, RPRD2,
GCN1, DDIT4, DDX21, NUP155, FUBP1, MATR3, KPNA3, HNRNPU, KIF20A, TUBB2A, NUCLEOLIN, ATXN1, BRIX1, HSPA1L, ARL14EP, HSPA1A, PBRM1, SEPTIN7, RFC4, CCAR1, CTNND1, SRRT, RFC1, KIF22, ABCF1,
RBBP7, ATF7IP, POLR1E, RUVBL2, CBL, POLR2E, DNM2, DDX5, WDR17, ANLN, EEF1A1, ANK2, ZMYND8, SYPL1, WDR5, CCT6A, POLR1B, SCAF8, HSPD1, PARP1, GTF3C1, KDM1A, TNPO1, RACGAP1, NMNAT1,
HSP90B1, LDHA, RPA1, TOP2A, RUVBL1, RBM39, WDR36, CPSF1, TUBA1B, PCNA, PCBP2, NUP160, RPL10A, GTF3C2, RFC5, EIF4A1, TOP2B, HRNR, GATAD2B, FKBP15, GAPDH, DSP, LMNA, FHL3, HSPA8,
TARDBP, DDX46, MAD1L1, VCAN, ADNP, BCAS2, HNRNPF, SMARCE1, FLNA, DIAPH1, CCT8, CSE1L, MKI67, MSH6, XRCC6, ACTL6A, SRCAP, CDK9, KPNA1, ZMYM3, RPS4X, EBNA1BP2, DDX3Y, TUBB, NPM1,
DNM1L, POLR1C, IPO5, PFKL, TAF6, PLD5, HSPB1, SLIRP, YWHAB, DYDC1, TRIP13, DDX17, HSP90AB1, CLASP2, HDAC1, CRBN, NUP153, RPL35, CNOT1, SEPTIN9, CIC, TPR, XPO1, UBC, RANGAP1,
NUMA1, RFC3, FBL, HSP90AA1, HNRNPK, WIZ, RPS8, RFC2, NDRG1, CDC5L, SMARCC2, PRPF8, GTF3C5, UBAP2L, SART1, ARHGEF2, VIM, CKAP5, PCBP1, DDX19A, RPLP0, ELOA, CHD8, ATXN1L, EEF1G,
HLTF, SYMPK, YWHAQ, HSD17B4, TMPO, KPNA2, ACLY, WTAP, CCT3, U2AF1, PCMT1, LAS1L, SMC3, TTK, RCOR1, POLR1A, ATP6V1F, PUM1, DDX39A, ELAVL1, YWHAE, CCAR2, PCMTD1, MSH2, PRPF6,
HSPA5, DCD, RBM15, PTBP1, RPL7, COIL, EIF4A3, GTF2I, SNRNP200, MROH8, FEN1, TCEAL1, TBL3, ABCF3, KPNA5, COPA, WRNIP1, DSG1, ACTR5, KIFC1, TOP1, PLIN3, SNRPB, NACC1, SET,
SMARCA5, BLM, PSMA5, MAGED2, MDC1, CCT7, TUBB4B, CBX8, MTREX, TCOF1, NOP56, PELP1, SEPTIN2, TGIF2, HNRNPH2, PHF2, TAF10, SEPTIN10, NELFCD, NOLC1, ELF2, TUBA4A, API5, DKC1, HNRNPM,
SEC13, CCT4

Set: BL1002 (ATF7IP)
